Organism: Homo sapiens
Source: Probes & Drugs

Targets (12):
- FFP: biochemical pActivity 4.35
- SMN1 (survival of motor neuron 1, telomeric): biochemical pActivity 6.2
- NPC1 (NPC intracellular cholesterol transporter 1): biochemical pActivity 6.15
- RELA (RELA proto-oncogene, NF-kB subunit): biochemical pActivity 5.88
- NFKB1 (nuclear factor kappa B subunit 1): biochemical pActivity 5.88
- LMNA (lamin A/C): biochemical pActivity 4.9
- RAB9A (RAB9A, member RAS oncogene family): biochemical pActivity 6.15
- HTT (huntingtin): biochemical pActivity 4.7
- RORC (RAR related orphan receptor C): biochemical pActivity 5.45
- NFKB2 (nuclear factor kappa B subunit 2): biochemical pActivity 5.88
- TSHR (thyroid stimulating hormone receptor): biochemical pActivity 4.5
- ALDH1A1 (aldehyde dehydrogenase 1 family member A1): biochemical pActivity 4.55

Compound: WAY-643415
